Organism: Homo sapiens
Source: Enrichr library Rummagene transcription factors
Set type: gene sets mined from supplementary tables of open-access papers
Resource: https://rummagene.com/

Genes (102):
- INHBE (inhibin subunit beta E)
- GLS (glutaminase)
- INTU (inturned planar cell polarity protein)
- SCYL3 (SCY1 like pseudokinase 3)
- TIPRL (TOR signaling pathway regulator)
- PCNX2 (pecanex 2)
- RNF5 (ring finger protein 5)
- TAF6 (TATA-box binding protein associated factor 6)
- YWHAG (tyrosine 3-monooxygenase/tryptophan 5-monooxygenase activation protein gamma)
- SAMD11 (sterile alpha motif domain containing 11)
- FAT4 (FAT atypical cadherin 4)
- HSPA1B (heat shock protein family A (Hsp70) member 1B)
- NDUFA6 (NADH:ubiquinone oxidoreductase subunit A6)
- TBP (TATA-box binding protein)
- OSBPL7 (oxysterol binding protein like 7)
- TAP1 (transporter 1, ATP binding cassette subfamily B member)
- PUM1 (pumilio RNA binding family member 1)
- AKAP9 (A-kinase anchoring protein 9)
- MTO1 (mitochondrial tRNA translation optimization 1)
- NR3C2 (nuclear receptor subfamily 3 group C member 2)
- PDZK1IP1 (PDZK1 interacting protein 1)
- SMG7 (SMG7 nonsense mediated mRNA decay factor)
- TNFRSF1A (TNF receptor superfamily member 1A)
- RARA (retinoic acid receptor alpha)
- RGS16 (regulator of G protein signaling 16)
- CDIN1 (CDAN1 interacting nuclease 1)
- ATP2C1 (ATPase secretory pathway Ca2+ transporting 1)
- NDFIP2 (Nedd4 family interacting protein 2)
- UBE2D3 (ubiquitin conjugating enzyme E2 D3)
- CCNC (cyclin C)
- PCF11 (PCF11 cleavage and polyadenylation factor subunit)
- RAB36 (RAB36, member RAS oncogene family)
- NPY2R (neuropeptide Y receptor Y2)
- GFRA1 (GDNF family receptor alpha 1)
- RBPMS (RNA binding protein, mRNA processing factor)
- NENF (neudesin neurotrophic factor)
- MUC3B (mucin 3B, cell surface associated)
- LMTK2 (lemur tail kinase 2)
- USP22 (ubiquitin specific peptidase 22)
- HCCS (holocytochrome c synthase)
- MPRIP (myosin phosphatase Rho interacting protein)
- VBP1 (VHL binding protein 1)
- BPGM (bisphosphoglycerate mutase)
- TRPC4AP (transient receptor potential cation channel subfamily C member 4 associated protein)
- EVC (EvC ciliary complex subunit 1)
- SDHAF4 (succinate dehydrogenase complex assembly factor 4)
- SLC23A3 (solute carrier family 23 member 3)
- AGPAT4 (1-acylglycerol-3-phosphate O-acyltransferase 4)
- CNTN1 (contactin 1)
- DCAF15 (DDB1 and CUL4 associated factor 15)
- SLC25A20 (solute carrier family 25 member 20)
- TSR2 (TSR2 ribosome maturation factor)
- CPA3 (carboxypeptidase A3)
- LUM (lumican)
- CEBPD (CCAAT enhancer binding protein delta)
- ZNF777 (zinc finger protein 777)
- ADGRG6 (adhesion G protein-coupled receptor G6)
- TMEM39B (transmembrane protein 39B)
- SRP9 (signal recognition particle 9)
- MUC3A (mucin 3A, cell surface associated)
- RGL2 (ral guanine nucleotide dissociation stimulator like 2)
- PEX16 (peroxisomal biogenesis factor 16)
- ERMP1 (endoplasmic reticulum metallopeptidase 1)
- TEF (TEF transcription factor, PAR bZIP family member)
- GGCT (gamma-glutamylcyclotransferase)
- CLDN2 (claudin 2)
- TMEM139 (transmembrane protein 139)
- TM2D3 (TM2 domain containing 3)
- MPHOSPH10 (M-phase phosphoprotein 10)
- ZFAND1 (zinc finger AN1-type containing 1)
- IKZF4 (IKAROS family zinc finger 4)
- MEX3B (mex-3 RNA binding family member B)
- RBPJ (recombination signal binding protein for immunoglobulin kappa J region)
- BMP2 (bone morphogenetic protein 2)
- ITPRIPL1 (ITPRIP like 1)
- CNNM3 (cyclin and CBS domain divalent metal cation transport mediator 3)
- EMILIN2 (elastin microfibril interfacer 2)
- SRP19 (signal recognition particle 19)
- SLC39A1 (solute carrier family 39 member 1)
- SLC38A1 (solute carrier family 38 member 1)
- PIAS1 (protein inhibitor of activated STAT 1)
- FAM3C (FAM3 metabolism regulating signaling molecule C)
- EBPL (EBP like)
- ADAMTS19 (ADAM metallopeptidase with thrombospondin type 1 motif 19)
- SOX9 (SRY-box transcription factor 9)
- BEND4 (BEN domain containing 4)
- TMEM11 (transmembrane protein 11)
- QTRT2 (queuine tRNA-ribosyltransferase accessory subunit 2)
- USP13 (ubiquitin specific peptidase 13)
- MED13L (mediator complex subunit 13L)
- PGK1 (phosphoglycerate kinase 1)
- GATAD1 (GATA zinc finger domain containing 1)
- HEXA (hexosaminidase subunit alpha)
- IFT80 (intraflagellar transport 80)
- MAP7D2 (MAP7 domain containing 2)
- ISG15 (ISG15 ubiquitin like modifier)
- RAP2A (RAP2A, member of RAS oncogene family)
- SAMD4B (sterile alpha motif domain containing 4B)
- TSC22D1 (TSC22 domain family member 1)
- ADCYAP1R1 (ADCYAP receptor type I)
- MED7 (mediator complex subunit 7)
- TNK2 (tyrosine kinase non receptor 2)

Gene list: PMC4838354-supp Gkv1491 nar-01150-met-k-2015-File011.xlsx-Differentially Expressed genes-Differntially Expressed PBX1 And NOTCH3 Common Genes Under siPBX1 Fold Change FC 1 3 PBX1
Study: PMC4838354
